Organism: Mus musculus
Source: miEAA, GO Annotations indirect mature

microRNAs (14):
mmu-let-7b-5p mmu-miR-146a-5p mmu-miR-15a-5p mmu-miR-190a-5p mmu-miR-223-3p mmu-miR-24-3p mmu-miR-26a-5p mmu-miR-301b-3p mmu-miR-324-3p mmu-miR-343 mmu-miR-3473c mmu-miR-425-5p mmu-miR-541-5p mmu-miR-7b-5p

microRNA set: hippocampal mossy fiber (GO:0097457)
